18056454-Table2
Homo sapiens, Harmonizome dataset GeneSigDB Published Gene Signatures

Study: PMID:18056454
Link: http://genesigdb.org/genesigdb/signaturedetail.jsp?signatureId=18056454-Table2
Set type: PubMedID
Association: gene-PubMedID associations by PubMedID of publication reporting gene signature
Measurement: association by data aggregation

Genes (9):
FANCM, NONO, EMSY, RASA2, HUS1, NEIL3, TDG, EIF5A2, RAD23B
